regulation of response to tumor cell
Bos taurus, Gene Ontology annotations

Any process that modulates the frequency, rate, or extent of a response to tumor cell.

Identifier: GO:0002834
Synonyms: regulation of response to tumour cell
Parent terms: is a regulation of response to biotic stimulus
Regulates: regulates response to tumor cell
Child terms with annotated genes: negative regulation of response to tumor cell (8); positive regulation of response to tumor cell (6); regulation of immune response to tumor cell (15)
Aspect: biological process
Evidence codes: IEA electronic annotation

Genes annotated directly (1):
- DAPK1 (death associated protein kinase 1): involved in, IEA

Further genes annotated to more specific terms (15):
- CD226 (CD226 molecule)
- CD274 (CD274 molecule)
- FBXO38 (F-box protein 38)
- HMGB1 (high mobility group box 1)
- HRG (histidine rich glycoprotein)
- IL12B (interleukin 12B)
- IL4I1 (interleukin 4 induced 1)
- LAG3 (lymphocyte activating 3)
- MAPK3 (mitogen-activated protein kinase 3)
- MR1 (major histocompatibility complex, class I-related)
- NECTIN2 (nectin cell adhesion molecule 2)
- PDCD1 (programmed cell death 1)
- TGFB1 (transforming growth factor beta 1)
- UFL1 (UFM1 specific ligase 1)
- USP5 (ubiquitin specific peptidase 5)
